# xeroderma pigmentosum variant type

Organism: Drosophila melanogaster
Source: Alliance of Genome Resources disease annotations
Evidence codes: IEA electronic annotation

A xeroderma pigmentosum characterized by normal DNA excision repair, but defective postreplication repair that has material basis in mutations in the POLH gene on chromosome 6p21.1.

Associated genes (1):
- PolH (DNA polymerase eta): implicated via orthology, IEA based on POLH (Hsa), Polh (Mmu)

Identifier: DOID:0110847
Synonyms: Photosensitivity with defective DNA synthesis; Xeroderma pigmentosum with normal DNA repair rates; XPV
Parent terms: is a xeroderma pigmentosum
